Organism: Homo sapiens
Source: Harmonizome dataset GeneRIF Biological Term Annotations
Set type: biological term
Association: gene-biological term associations from literature-supported statements describing functions of genes
Measurement: association by literature curation

Genes (1135):
ETV4, AMER1, BTG3, GAB2, GTF2H2, IL32, SOCS6, DNMT3B, MIR21, PPP1R1B, GOLPH3, CHD5, SMARCA4, AKT2, CXCR2, NHERF1, ING1, KCTD21, PRR11, SFRP2, RBBP8, POU4F2, CRYAB, NR3C1, AK2,
DKK3, MIR31, EBNA1BP2, ANXA1, CDX2, PLAGL1, IGF1, ENPEP, STOML2, PGF, PRKAR2B, SH3GLB1, ID1, ORAI1, BSG, LEPR, PRKAR1A, STIP1, MIR125B2, LARS1, SGTA, NNMT, GIT1, TIMP2, KEAP1,
CHTF8, MIR107, H3-3A, RARA, PNPLA8, TPX2, CD24, FGFR3, COL1A2, BMP4, VWA5A, PIK3CA, EIF4B, SNORA80E, RABL3, NUAK2, DNMT3A, MIR656, BRINP1, SCRIB, TGFBI, VTRNA2-1, FOXP3, FOXO3, CCL2,
NAA10, OLFM4, RRM2, TNFSF13, MMP9, DLEC1, KLF4, RHOA, TRO, PLAU, ISG15, FGD1, KLF6, PTPRG, CDH8, TP73, NF1, SNAI1, IRS2, YAP1, GREM1, SETDB1, HIF3A, POSTN, PIK3R3,
TGFB1, PPARG, HPGD, SIAH2, RAPH1, TP53BP1, GSTT1, GNL3, HADHA, TBL1XR1, ADAM17, CLDN8, BCR, FGFR2, PTGFR, YWHAE, MIR191, LNX1, RB1, IGFBP7, KCNA3, FLT1, MDK, CXCR3, MIR20B,
REV3L, HIC1, IGFBP3, SLC3A2, SYNJ2BP, MMP2, MIR622, CCND1, PSMD10, SELENBP1, CDKN2A, RPS6KB2, CXCL8, SIRT2, LATS1, GFI1, CREB1, SLC52A3, ALOX15, KMT2D, LCMT2, RHOBTB1, EPHX1, LARP7, NDUFA13,
SPOP, MCM3, KRT7, PHLDA1, CIZ1, PLAG1, MSH2, SCGB1A1, SLC25A4, MIR200A, NRN1, ENO1, PARPBP, SLC2A1, CHKA, APC, CHRNA7, CBL, PTTG1, AKT3, S1PR3, MRE11, MT-ND4, MIR23B, CCNA2,
SCGB3A1, PA2G4, RNF181, ARMCX1, LIN28B, ASCL1, RABL6, ATP2C2, STAT3, RNASEL, ACKR2, CCAR2, TNFSF11, BIRC7, MAPK9, SSX1, GAK, MIR32, HIF1A, HDAC9, CBX5, CFL1, CBLC, RCHY1, MXI1,
BTRC, NTRK2, NDC80, CXCL2, COL6A1, GRN, H19, AHSG, AGO1, CYGB, E2F2, IST1, CAVIN3, COPS3, PIM1, HDAC2, NCOA3, TMEFF2, PLAUR, CHEK1, AXIN2, PTPN11, RGS2, MIR17HG, LAPTM4B,
CCKBR, WEE1, PDGFRA, S100A9, LTA, NR5A2, PRC1, DCN, SS18, KLK4, CRHR2, YWHAG, FHIP2B, IL6, MBD2, PALB2, SOD3, CDKN2B, POLG, DDX4, ZNF143, CLDN1, MIF, TERF2, ACSL4,
PIWIL1, PAX8, PIWIL4, DKK4, TSC2, CHEK2, NTN1, KDR, CST6, CRTC2, TNFRSF1A, RNF139, PPP1CA, SEPTIN9, ETV1, EDN1, SOX4, MYB, IDH1, SKIL, CHGA, NOTCH2, CTNNB1, RRAS2, SMYD3,
CASP5, UCP2, DIXDC1, ESR1, LGALS3, CEBPB, APEX1, MAD1L1, MIR182, METAP2, BARD1, CCN3, SCD, VEGFA, GATA3, CACYBP, CCNE1, MUC2, DCAF1, MRGPRD, OSM, APAF1, CXCR1, WNT1, VHL,
SYTL2, PPIA, MAPK1, CLPTM1L, STMN1, H3-4, KIT, ZMYND10, MIR636, OVOL1, CUL4B, MIR452, NCOA2, MEN1, MIR142, MGMT, RNASE1, NOTCH4, WNT3A, CCND2, CUX1, UBD, LMAN1, MIR204, NRCAM,
MIR214, SPIN1, ST3GAL1, RELN, ENDOG, LLGL2, SDC1, MIR3940, POLB, OLA1, CXCR4, S100A8, MMP19, RBP2, PORCN, KLF5, WASL, RET, ANO1, CHD1, ST8SIA1, SMAD7, ADIPOQ, CREB3L1, ATAD3A,
NR1H4, IRS1, FH, PREX2, MYH11, HHEX, EIF4E, ROCK2, UGCG, LIMS1, ZDHHC9, PLK4, PEBP4, GADD45B, HGS, S100A6, WTAP, LETM1, GATA6, TNRC6A, PLA2G4C, HEPACAM, EPAS1, LGALS9, SDHC,
NRAS, KPNA2, IRF3, STC1, WT1, MIR130B, RABAC1, TNFRSF6B, MIR141, HNF1A, MIR504, NOS2, SOX2, RHOV, TUSC1, PIM3, TRAF6, DNMT1, LHCGR, IGF1R, BRAF, IGF2, CRNN, RASSF5, MIR376A1,
PRSS21, CDKN1B, GAB1, DDIT3, PHF6, MIR376C, SLC26A4, HNF1B, NRP2, POLE, TNF, IL2, MIR25, ATAD3C, FOS, TIGAR, MAPRE2, MIR124-1, ANP32A, RPLP0, TBC1D4, SERINC3, PADI4, MCM7, SPRR3,
AXIN1, RAD9A, ERBB3, MIR650, CD55, CDK2AP1, SNCA, MIR145, APLN, TJP1, ABCD1, CYP1A1, VAV2, CASP3, MYO5B, EGR1, BCAR1, NFE2L1, XAGE1B, SYNPO2, PRKACA, STAT1, HNF4A, FLOT1, IQGAP1,
INPP5D, PTCH1, CADM1, MUC1, UCHL1, MED19, ST14, ZNF282, GINS1, RARRES1, GPC3, RIPK3, GAS6, H3C15, NEWENTRY, C2orf68, CDH4, FGFR4, TEC, MAPK15, THSD1, FAT1, DAB1, BAD, GRB7,
DNAJC2, HPSE, MYBBP1A, MED12, TAC1, CLU, GSTP1, PRKCD, WNT5A, BAX, IL18, MKI67, DAPK1, FOXM1, LRRC4, CRY2, MCL1, CLDN7, TGFBR2, FBL, NOP53, TUBB3, HSF1, HRAS, PANX1,
SENP1, GANAB, SET, DLGAP5, CCN2, MIR24-1, IKBKE, BTG2, ERBB2, MIRLET7A1, NFE2L2, POU5F1, MIR155HG, RASSF1, H2AZ1, EYA1, ITGA2, KRT8, MLH3, PPM1L, NEK6, EPHA3, PBRM1, EFNA1, ADRM1,
C19orf33, H2BC21, DSG3, PDS5B, AKT1, LCN2, ESR2, KDM5B, CDKN1A, PIK3CG, WFDC2, PTK2B, PDK4, LAMC2, ILK, RTKN, DKC1, ATM, ABI3BP, MIR139, UHRF1, MIR133B, TNN, PTEN, L1RE1,
TMEM8B, FGFR1, HOXB13, MDM2, MIR137, JAK2, EPO, RAC1, ABCG2, BCL10, MUC5AC, NANOG, ERBB4, FHL2, SDHA, NOX4, SPART, MIR129-2, CYLD, SPARC, GPER1, PPP1R7, CD44, AUNIP, DAPK2,
COL7A1, USP6, SFN, DPPA2, F2R, CASP8AP2, XDH, SHH, KIF1B, E2F1, CLDN2, MIR205, RTRAF, MAT1A, ALPL, YES1, CCNE2, LTO1, LRP5, PDPN, SDHB, RCAN1, SKP2, BMPR1A, PCBP4,
MIR486-1, SP3, BRD4, OGDHL, BDKRB2, CDH19, BMI1, INHA, BCL2, AGBL2, TNXB, ANAPC1, AURKB, ITGB6, ACKR3, RACK1, MIR26A1, AXL, WWOX, FZD7, RBBP7, BBC3, MAPK7, PELP1, IKBKB,
FLCN, PAK1, CUL4A, ENPP2, RAF1, CAPN6, HSPA9, SPDEF, TET2, VAV3, IFI16, FRAT1, MIR122, MIR221, SNAI2, CTNNBIP1, ZNF185, MYCN, AQP1, AMHR2, MAPK8, RASSF2, AR, NOB1, BHLHE41,
PDPK1, BRCA2, PRMT5, SPP1, MCAM, TRIB3, AIFM2, CSNK2A1, TGFA, GCLC, EEF1A1, BRCA1, CTSE, XPC, NKX3-1, PAX3, BECN1, HMGA2, UCA1, MEGF9, MIR27A, TFAP2A, MIR19A, PEG3, MIR375,
BUB1, SAFB, MT-CYB, ZNF592, FOXA1, HIPK2, AKAP4, SOCS1, SERPINE1, ANGPTL4, MMP7, CXADR, WWTR1, BIRC5, MT3, SRC, KRAS, MIR140, PAFAH1B1, SMPD4, COPS6, CHUK, IDH2, RALA, RASSF3,
DEUP1, SHOX2, CDK1, YY1, MIR181B1, USP10, HSPA5, CHFR, ACTA2, NUP88, GLI2, CAMP, MIR212, LETMD1, MIR34A, PIWIL2, KCTD6, SMAD4, TSPY1, ING4, TLR9, KRT20, TERT, SIN3A, HMGB1,
TIPE3, KL, STK11, PITX2, PIK3R1, AQP9, PUM1, ESPL1, XIRP1, TFCP2, CEBPA, WWC1, PROM1, TERF2IP, MMP14, PALLD, FAAH, DCBLD2, ABCB1, MCTS1, CTSK, PRL, PHLPP2, DKK1, NTSR1,
PBK, HGF, ADAM12, MAPK14, AJAP1, XRCC2, MIR106A, ZNF746, FGF1, CDK7, PRKN, GLRX3, BAK1, TTLL12, HIP1, TMPRSS2, NPM1, RASAL1, CDH1, BANP, CCNH, TTK, XRCC1, SMPDL3A, DBNL,
IRF2, MYC, PIN1, PRAME, MAPKAP1, NINL, TYRO3, PRDM2, CCNJ, RALB, METAP1D, DUSP4, PAQR3, MIR1301, ITGA6, MCPH1, PDS5A, ATAD3B, KDM5C, EIF2S1, S100A4, ADAMTS8, ATF2, CDKN1C, DENND2D,
NOTCH1, PRDX6, TIMP3, PDK2, MIR93, MIR335, DAG1, MIR657, MIR224, LGALS1, GDF15, SIRT6, THRB, EGFR, TWIST1, EGF, NR2C2, RIPK1, CD151, MIR125A, PYCARD, CYP2A13, PRAF2, PTGS2, PPARD,
CD22, HNRNPF, MIR222, TNFRSF25, PIK3CB, MIR200C, CCN1, TCF7L2, TSC1, RELA, TP53, PARK7, RPS6KB1, MARCKS, CCNDBP1, PHLPP1, CKS2, EPHB4, RWDD3, MAP3K6, NOXO1, HNRNPK, GSK3B, FGF8, NPTX2,
MIR150, HMOX1, PTK7, ATAD5, PTTG1IP, REST, NES, MET, ATF3, E2F3, HUNK, MIR562, TACR1, PHC3, SERPINB4, PDCD4, GADD45A, DKK2, ERG, FURIN, CA9, SIX1, CLDN12, KDM1A, PGR,
MEST, EZR, EPCAM, DLC1, ACTN4, CSE1L, TRIB2, UBE2I, KLRK1, CKS1BP7, PAWR, PSMB1, PAK4, API5, PTHLH, CREBBP, PKM, GNA14, WDR11, TMSB4X, CASK, CHP1, EWSR1, RFX1, PPIB,
MSI1, AHR, OGG1, YWHAZ, LZTFL1, WRN, NFKBIA, SMAD3, NFKB1, EFNB1, PRNP, RUNX3, SMO, MMP15, ERCC1, ADAM10, TSC22D3, AGER, MIR29A, ANAPC7, MIR506, PTPRJ, MMP21, KCNA5, SOX17,
OPCML, MCRS1, PTK2, FHIT, GUCY2C, L1CAM, GLDC, RAP1GDS1, YWHAH, KLK14, ABL1, NTRK3, EPHA2, RPRD1B, SLC25A5, BOP1, NR5A1, FOXO1, DYRK1A, TRIM36, MMP26, GJA1, HOTAIR, AGO2, MST1R,
JUN, NDRG2, TFF2, RAC2, NPAS2, RAD51AP1, SCYL1, CDK5, MIR1246, SUV39H1, RBFOX1, GLIPR1, DOCK1, SPN, EEF1A2, PAX5, RBM3, KLK5, FEZF1, CIMIP1, NR1I3, PIAS1, SSX2, EZH2, MAGED1,
MCM2, MYT1L, FUS, SLC5A8, TACC3, G3BP1, PPM1D, NODAL, CHL1, ARNT, CENPF, RHOC, PHF20, JAG1, PIM2, MDM4, PAG1, SMC3, CXCL12, MIR216A, F2RL1, RAPGEF3, KAT5, SOCS3, MIR211,
MIR133A1, GPX3, CBX7, PCLAF, ABCC1, AMOT, KRT18, PHB1, EPOR, SLC5A5, TOB1, YWHAQ, MIR184, MLH1, PCNA, RAN, NF2, FAS, MELTF, DICER1, PAX2, MYD88, IGF2BP3, BDNF, HTATIP2,
CDK4, CPEB1, PRKCA, TNK2, HMGA1, TLX2, FLNA, ACVR1, PDGFC, ZFP36, BTN3A1, LRP1B, MAP2K5, FAM43B, BRINP3, XAF1, HSP90B1, OCLN, RNF43, ROR2, MIR425, WIF1, LGR5, CAV1, ARHGDIA,
KITLG, CST1, FBXW7, NBN, RARB, CDH2, MPG, PPARGC1A, SEMA5A, MIR100, PTPN13, MIR15A, CDC20, MTOR, KLK7, CTSD, NFATC3, SOD2, TOP2A, ATG5, TP63, MTDH, AURKA, HES1, PEA15,
HOXC8, SASH1, EPM2A, TNFAIP3, PINX1, PTPRA, COXFA4L3, WDR77, SDHD, SIRT3, SQSTM1, NEK2, AIP, RAD51, ALS2CL, TSHR, CLOCK, PREX1, CDC25A, CDKN2C, DDX3X, ZAR1, BNIP3, PTPRO, CD109,
PRKCE, MIR155, ELAVL1, NCAM1, GATA4, PTGES, SMARCB1, MAT2B, RHOBTB2, MKRN1, CRIPTO, YBX1, TFF1, MAP1LC3A, ENTREP3, PLK1, UGT1A, MIR196A2, PTPRM, SIRT1, JADE1, LRAT, FOXN3, CDH17, ELAC2,
ALCAM, SATB2, GDE1, CCN4, SLC2A3, PPP3CA, SLIT2, ABCA1, SAG, NDUFS4

Set: tumorigenesis
